Organism: Caenorhabditis elegans
Source: TransmiR v3, ChIP-seq

Level 1: binding at a predicted promoter (5):
cel-mir-73, cel-mir-239a, cel-mir-2221, cel-mir-249, cel-mir-74

Transcription factor: msh-5 (MutS protein homolog 5)
